KIAA0825 (Homo sapiens): relations recorded in MSigDB transcription factor motif sets

KIAA0825 has its expression controlled by E2F1; E2F4; E4F1; ELK1; FOXN1; PAX4; POU1F1; RB1; STAT5A; TFDP1; TFDP2.